Pathway: Atenolol Action Pathway
Species: Rattus norvegicus
Database: SMPDB, Enrichment Map gene sets
Identifier: SMP0000298
Note: members projected from human orthologs

Genes (39):
Kcnh2 Cacna2d2 Kcne1 Abcc8 Fxyd2 Atp2a2 Adrb1 Sntb1 Slc8a1 Atp1a2 Snta1 Tpm2 Kcne2 Kcna5 Prkaca Abcc9 Dlg1 Hcn4 Cacna1c Kcnj2 Atp1a4 Kcnj4 Scn5a Cacna1h Cacnb1
Kcnj11 Kcnd3 Kcnj8 Cacna1g Kcnj3 Atp1a3 Atp1b1 Kcnk1 Atp1a1 Kcnj5 Atp1b3 Chrm2 Atp1b2 Kcnq1
